hypoblast development (GO:0090008)
Danio rerio, FishEnrichr library GO Biological Process GeneRIF Predicted zscore

Set type: genes predicted for the term from their co-expression with genes already linked to it

Genes (133):
cdt1, wnt11, fgf3, id1, rap1aa, etv4, nolc1, sass6, akap12b, wnt8a, vangl2, tdgf1, metap2b, mapk14a, aurka, cyp26a1, rarab, acvr1l, her1, slc16a1b, grhl3, tbx16, wdr18, atp2b1a, snu13b,
her5, tnpo2a, asz1, fgfr1a, tmprss4a, cdc25b, ccnd1, ddx27, lpar2b, apela, ror2, cenpw, smad5, gsc, uhrf1, ssrp1a, gdf3, hes3, smarca4a, irag2, chrd, dhx16, plrg1, dtl, ryk,
pias4a, tbxta, rbpja, pcna, sall4, ncaph, dhfr, snai1a, foxi1, sox11b, foxa3, slc43a1a, pak4, wee1, esco2, elovl7b, pip5k1aa, sae1, brd2a, nanog, tp53, tbp, sox32, chd8, tor1,
prmt6, anln, eif4ebp3l, ctcf, lft2, hdac1, hcfc1a, irx7, aplnrb, desi2, epb41l5, ncapd2, asb11, gdf9, chd7, sp5l, nucleolin, pou5f3, sox19a, ccne1, ruvbl2, ttk, porcnl, fbl, sox3,
dvl2, cfdp1, ezh2, ctnna1, foxh1, bmp7a, mych, larp7, her7, vox, gspt1l, tjp3, stm, racgap1, nipblb, has2, avd, klf17, cdk9, vrtn, vgll4l, sfrp1a, lft1, ddx39ab, bmp2b,
elavl1a, dkc1, arf5, cnot8, rac1a, snw1, rad21a, cdh1
